# PIK3CD-AS1

Organism: Homo sapiens
Source: Enrichr library lncHUB lncRNA Co-Expression
Set type: genes whose expression correlates most with the named gene across public RNA-seq samples
Resource: https://amp.pharm.mssm.edu/lnchub/

Genes (100):
ADGRE2, AGO4, AKNA, ANKRD44, ARL17A, ARL17B, ARRDC5, ATG16L2, ATP8B4, BIN2, BTBD18, BTK, C11orf21, C16orf54, CARD8, CCDC200, CD33, CLEC12A, CLEC12B, CNTRL, CSF3R, DENND3, DNAH1, DOCK2, DOCK8,
DOK3, EBLN2, EVI2B, FAM186B, FLI1, FLT3, FMNL1, GAB3, GAPT, GOLGA8H, GOLGA8K, GOLGA8O, GOLGA8Q, GOLGA8R, GOLGA8T, HACD4, HSH2D, IKZF1, IL17RA, INPP5D, IRAK3, ITGA4, LAIR1, LINGO3, LRRC37A,
LRRC37A2, LYL1, MACROH2A1, MIS18BP1, MPHOSPH9, MYO1F, NAIP, NCKAP1L, NFE2, NLRP3, NPIPB5, NPIPB6, NPIPB8, NPIPB9, NUTM2G, P2RX1, P2RY8, PARVG, PEAK3, PIK3CG, PLCB2, PLEK, PRAM1, PRKCB, RAB37,
RAB44, RASGRP2, RASGRP4, RGS18, RSKR, S100Z, SIRPB2, SLC22A16, SPDYE1, SPDYE2, SPDYE21, SPDYE2B, SPDYE5, SPDYE6, SPDYE8, SPDYE9, SPN, SRGN, TEC, TEX52, TMEM71, TSPAN32, TSSK4, USP15, WDFY2
